SNORD88C (Homo sapiens): relations recorded in curated interaction databases

SNORD88C interacts with ILF3 (BioGRID) [PMID 22751105].